Gene set: Congenital cataract-hypertrophic cardiomyopathy-mitochondrial myopathy syndrome ORPHA:1369
Species: Homo sapiens
Database: Enrichr library Orphanet Augmented 2021
Set type: genes associated with a disease
Resource: http://www.orphadata.org/

Genes (103):
- TARS2 (threonyl-tRNA synthetase 2, mitochondrial)
- PMPCA (peptidase, mitochondrial processing subunit alpha)
- FOXRED1 (FAD dependent oxidoreductase domain containing 1)
- C1QBP (complement C1q binding protein)
- TMEM177 (transmembrane protein 177)
- B9D1 (B9 domain containing 1)
- AHCY (adenosylhomocysteinase)
- MRPS9 (mitochondrial ribosomal protein S9)
- PCCB (propionyl-CoA carboxylase subunit beta)
- TMEM161A (transmembrane protein 161A)
- SOD1 (superoxide dismutase 1)
- ATP5F1A (ATP synthase F1 subunit alpha)
- GCAT (glycine C-acetyltransferase)
- UQCRC2 (ubiquinol-cytochrome c reductase core protein 2)
- PEBP1 (phosphatidylethanolamine binding protein 1)
- OGDHL (oxoglutarate dehydrogenase L)
- AIFM1 (apoptosis inducing factor mitochondria associated 1)
- MRPS7 (mitochondrial ribosomal protein S7)
- ECHS1 (enoyl-CoA hydratase, short chain 1)
- FKBP4 (FKBP prolyl isomerase 4)
- REEP6 (receptor accessory protein 6)
- EARS2 (glutamyl-tRNA synthetase 2, mitochondrial)
- MTX2 (metaxin 2)
- TRAP1 (TNF receptor associated protein 1)
- MDH2 (malate dehydrogenase 2)
- ATP6V0E2 (ATPase H+ transporting V0 subunit e2)
- MECR (mitochondrial trans-2-enoyl-CoA reductase)
- UQCC2 (ubiquinol-cytochrome c reductase complex assembly factor 2)
- DNAJA3 (DnaJ heat shock protein family (Hsp40) member A3)
- GCSH (glycine cleavage system protein H)
- FAM162A (family with sequence similarity 162 member A)
- COX11 (cytochrome c oxidase copper chaperone COX11)
- MRPS27 (mitochondrial ribosomal protein S27)
- SLC25A4 (solute carrier family 25 member 4)
- NDUFV1 (NADH:ubiquinone oxidoreductase core subunit V1)
- COA4 (cytochrome c oxidase assembly factor 4 homolog)
- PHB1 (prohibitin 1)
- NAXE (NAD(P)HX epimerase)
- NIPSNAP1 (nipsnap homolog 1)
- GOT1 (glutamic-oxaloacetic transaminase 1)
- MAGEF1 (MAGE family member F1)
- SLC37A4 (solute carrier family 37 member 4)
- ATP5F1B (ATP synthase F1 subunit beta)
- RITA1 (RBPJ interacting and tubulin associated 1)
- MMAB (metabolism of cobalamin associated B)
- AKAP1 (A-kinase anchoring protein 1)
- MTCH2 (mitochondrial carrier 2)
- MRPL37 (mitochondrial ribosomal protein L37)
- ATP5MC3 (ATP synthase membrane subunit c locus 3)
- CISD1 (CDGSH iron sulfur domain 1)
- PDXP (pyridoxal phosphatase)
- AARS1 (alanyl-tRNA synthetase 1)
- POLDIP2 (DNA polymerase delta interacting protein 2)
- ATPAF1 (ATP synthase mitochondrial F1 complex assembly factor 1)
- CYC1 (cytochrome c1)
- SLC25A23 (solute carrier family 25 member 23)
- MRPS2 (mitochondrial ribosomal protein S2)
- TM7SF2 (transmembrane 7 superfamily member 2)
- MACROD1 (mono-ADP ribosylhydrolase 1)
- MDH1 (malate dehydrogenase 1)
- LRRC20 (leucine rich repeat containing 20)
- ERAL1 (Era like 12S mitochondrial rRNA chaperone 1)
- BCS1L (BCS1 ubiquinol-cytochrome c reductase complex chaperone)
- MRPS18B (mitochondrial ribosomal protein S18B)
- GLO1 (glyoxalase I)
- COQ9 (coenzyme Q9)
- SLC25A10 (solute carrier family 25 member 10)
- PDHA1 (pyruvate dehydrogenase E1 subunit alpha 1)
- MRPL24 (mitochondrial ribosomal protein L24)
- MRPS26 (mitochondrial ribosomal protein S26)
- TMEM9 (transmembrane protein 9)
- CCT3 (chaperonin containing TCP1 subunit 3)
- SLC29A2 (solute carrier family 29 member 2)
- MCCC2 (methylcrotonyl-CoA carboxylase subunit 2)
- MPI (mannose phosphate isomerase)
- FARSB (phenylalanyl-tRNA synthetase subunit beta)
- NDUFAB1 (NADH:ubiquinone oxidoreductase subunit AB1)
- AGK (acylglycerol kinase)
- HSPD1 (heat shock protein family D (Hsp60) member 1)
- PCBD1 (pterin-4 alpha-carbinolamine dehydratase 1)
- TKFC (triokinase and FMN cyclase)
- TUFM (Tu translation elongation factor, mitochondrial)
- CHCHD6 (coiled-coil-helix-coiled-coil-helix domain containing 6)
- COQ3 (coenzyme Q3, methyltransferase)
- FH (fumarate hydratase)
- NFS1 (NFS1 cysteine desulfurase)
- IMMT (inner membrane mitochondrial protein)
- BPHL (biphenyl hydrolase like)
- BCAT2 (branched chain amino acid transaminase 2)
- VDAC1 (voltage dependent anion channel 1)
- FAHD2A (fumarylacetoacetate hydrolase domain containing 2A)
- B4GAT1 (beta-1,4-glucuronyltransferase 1)
- DBNDD1 (dysbindin domain containing 1)
- SFXN4 (sideroflexin 4)
- TSFM (Ts translation elongation factor, mitochondrial)
- GOT2 (glutamic-oxaloacetic transaminase 2)
- PXMP2 (peroxisomal membrane protein 2)
- POLD2 (DNA polymerase delta 2, accessory subunit)
- ATP5MC1 (ATP synthase membrane subunit c locus 1)
- HADH (hydroxyacyl-CoA dehydrogenase)
- NUDT8 (nudix hydrolase 8)
- STOML2 (stomatin like 2)
- KHK (ketohexokinase)
